Organism: Homo sapiens
Source: Rat Genome Database disease ontology annotations
Evidence codes: IAGP association of genotype and phenotype; ISS sequence or structural similarity

Genes annotated directly (5):
- LOC129929773: IAGP from ClinVar PMID:11326085; IAGP from ClinVar PMID:28492532
- LDLR (low density lipoprotein receptor): IAGP from ClinVar PMID:10081189; IAGP from ClinVar PMID:10090473; IAGP from ClinVar PMID:10090484; 37 more
- LDLRAP1 (low density lipoprotein receptor adaptor protein 1): IAGP from ClinVar; IAGP from OMIM; IAGP from ClinVar PMID:11326085; 6 more
- PCSK9 (proprotein convertase subtilisin/kexin type 9): IAGP from ClinVar PMID:14727179; IAGP from ClinVar PMID:17316651; IAGP from ClinVar PMID:18266662
- APOB (apolipoprotein B): IAGP from ClinVar PMID:10388479

Disease: autosomal recessive hypercholesterolemia
A familial hypercholesterolemia that is characterized by very high levels of low-density lipoprotein (LDL) cholesterol (usually above 400 mg/dl) and increased risk of premature atherosclerotic cardiovascular disease, and has material basis in autosomal recessive homozygous mutation in the low density lipoprotein receptor adaptor protein 1 gene (LDLRAP1) on chromosome 1p36.
Identifier: DOID:0090105
Synonyms: ARH; ARH1; ARH2; autosomal recessive hypercholesterolemia 1; autosomal recessive hypercholesterolemia 2; familial autosomal recessive hypercholesterolemia
Parent terms: is a familial hypercholesterolemia
